# common variable immunodeficiency

Organism: Mus musculus
Source: Alliance of Genome Resources disease annotations
Evidence codes: IEA electronic annotation; TAS traceable author statement

An agammaglobulinemia that is characterized by low Ig levels with phenotypically normal B cells that can proliferate but do not develop into Ig-producing cells and that results in insufficient production of antibodies needed to respond to exposure of pathogens.

Associated genes (10):
- Icos (inducible T cell co-stimulator): implicated, TAS (Icos<tm1Flv>) PMID:11343121; TAS (Icos<tm1Shr>) PMID:11343122
- Fcgr2b (Fc receptor, IgG, low affinity IIb): marker via orthology, IEA based on FCGR2A (Hsa)
- Sec61a1 (SEC61 translocon subunit alpha 1): implicated via orthology, IEA based on SEC61A1 (Hsa)
- Pecam1 (platelet/endothelial cell adhesion molecule 1): marker via orthology, IEA based on PECAM1 (Hsa)
- Il21r (interleukin 21 receptor): implicated via orthology, IEA based on IL21R (Hsa)
- Dclre1c (DNA cross-link repair 1C): implicated via orthology, IEA based on DCLRE1C (Hsa)
- Fcgr3 (Fc receptor, IgG, low affinity III): marker via orthology, IEA based on FCGR2A (Hsa)
- H2-Ab1 (histocompatibility 2, class II antigen A, beta 1): implicated via orthology, IEA based on HLA-DQB1 (Hsa)
- Nfkb2 (nuclear factor of kappa light polypeptide gene enhancer in B cells 2, p49/p100): implicated, TAS (Nfkb2<tm2Brv>) PMID:24140114; TAS (Nfkb2<Lym1>) PMID:24140114
- Mbl2 (mannose-binding lectin (protein C) 2): implicated via orthology, IEA based on MBL2 (Hsa)

Further genes annotated to more specific terms (12):
Prkcd, Cd19, Cd81, Tnfrsf13c, Cr2, Irf2bp2, Tnfrsf13b, Ms4a1, Nfkb1, Lrba, Il21, Ikzf1

Identifier: DOID:12177
Synonyms: acquired agammaglobulinemia; acquired hypogammaglobulinemia; common variable agammaglobulinemia; common variable hypogammaglobulinemia; common variable immune deficiency; common variable immunodeficiencies
Parent terms: is a agammaglobulinemia
Child terms with annotated genes: common variable immunodeficiency 1 (1); common variable immunodeficiency 2 (1); common variable immunodeficiency 3 (1); common variable immunodeficiency 4 (1); common variable immunodeficiency 5 (1); common variable immunodeficiency 6 (1); common variable immunodeficiency 7 (1); common variable immunodeficiency 8 (1); common variable immunodeficiency 10 (1); common variable immunodeficiency 11 (1); common variable immunodeficiency 12 (1); common variable immunodeficiency 13 (1); common variable immunodeficiency 14 (1); autoimmune lymphoproliferative syndrome type 3 (1)
